# Cataract congenital dominant non nuclear

Organism: Homo sapiens
Source: Enrichr library Rare Diseases GeneRIF ARCHS4 Predictions
Set type: genes associated with a disease
Resource: https://www.ncbi.nlm.nih.gov/gene/about-generif

Genes (200):
ADAP2 TOM1 STAB1 HEXB CTSL PDE4DIP CCL3L3 SYNPO2L CYSTM1 MSC FYCO1 CAPG ABHD12 MMP9 TREM2 RHOQ ABCD1 FLVCR2 IL27 CH507-152C13.3 CCL3 ALPK3 PSAP NPC2 ARHGAP31
MAFG MYL3 CTSZ FUCA1 SIGLEC1 SH3GL1 SLC41A2 CD63 SRXN1 CD160 GBA1 NIPAL4 CTSB MAOB PLAUR TJP2 RILP MAFB RASSF4 HHATL PARP15 PKD2L1 RRAD PLEKHM2 MRAS
HADHB AMPD3 TMEM51 LHFPL2 UMPS WI2-1896O14.1 GAA OSGIN1 ATPAF1 SLC41A1 CTNNA3 MMP21 SLC15A3 C2 METRNL RAB7B SPSB1 CD68 ERMARD FCGRT HPD INSIG1 AMBP MRPL23 SLC26A11
FNIP2 CCL3L1 RASL11A SPHKAP CTSA CHMP4B LILRB5 IL1RN TMEM214 BCAP31 CRYBA2 IGKV2OR22-4 TECRL TPRA1 CD163 ACO2 LDHD GRN KIR2DL1 IL10 SNTA1 PPIF LAMP1 CKMT2 STX4
MMP19 RAB29 SPATA2 KIFC3 RPS12P21 RNASE1 MYOZ2 FAM20C POPDC2 HSPB7 PSEN2 FABP3 SMYD1 ACP5 APOE SLCO2B1 CEBPB GM2A CSRP3 GPR84 NPL NOMO2 ENG VSIG4 HMOX1
CYP27A1 ARL8A CCR5 FTH1 ALDH4A1 NEBL PI4K2A AIFM2 ACP2 MYOM1 PRSS36 TPCN1 ABTB2 ACAT1 NECTIN2 PLN SLC22A3 CMKLR1 SEMA6B PFKFB3 DIP2A SPHK1 P2RY6 SQSTM1 LRPAP1
ELOVL1 HSD17B14 LGMN ATP2A2 SORBS1 NINJ1 EMILIN2 PROC MCOLN1 NAGLU MLIP CD14 AGT TBX21 HRC PLD3 PDGFB ACTN2 SDS ARHGEF10L IER3 TNS3 UBA52P6 GOT1 C1QA
IFI30 FCAMR CTSD GADD45G XIRP1 ZNF585A LILRB4 MYH7 PXDC1 RNPEPL1 EPOP LDB3 CREG1 TNNC1 TSPAN4 ICAM1 NKX2-5 C1QC HSPB8 NR1H3 TRIP10 RP11-295K3.1 F10 TMEM37 FOLR2
